Rna virus infections
Homo sapiens, miEAA, MNDR precursor

microRNAs (413):
hsa-let-7b, hsa-let-7c, hsa-let-7d, hsa-let-7e, hsa-let-7g, hsa-let-7i, hsa-mir-100, hsa-mir-106a, hsa-mir-106b, hsa-mir-107, hsa-mir-10a, hsa-mir-10b, hsa-mir-1179, hsa-mir-1180, hsa-mir-1181, hsa-mir-1183, hsa-mir-1202, hsa-mir-1207, hsa-mir-122, hsa-mir-1224, hsa-mir-1227, hsa-mir-1228, hsa-mir-1229, hsa-mir-1231, hsa-mir-1234,
hsa-mir-1236, hsa-mir-1245a, hsa-mir-1245b, hsa-mir-1246, hsa-mir-1247, hsa-mir-1249, hsa-mir-1256, hsa-mir-1258, hsa-mir-125a, hsa-mir-126, hsa-mir-1260a, hsa-mir-1266, hsa-mir-127, hsa-mir-1271, hsa-mir-1273c, hsa-mir-1275, hsa-mir-1286, hsa-mir-1287, hsa-mir-1290, hsa-mir-1293, hsa-mir-1296, hsa-mir-1297, hsa-mir-1299, hsa-mir-1301, hsa-mir-1303,
hsa-mir-1305, hsa-mir-130a, hsa-mir-130b, hsa-mir-132, hsa-mir-1322, hsa-mir-1323, hsa-mir-133b, hsa-mir-134, hsa-mir-135b, hsa-mir-136, hsa-mir-139, hsa-mir-140, hsa-mir-141, hsa-mir-142, hsa-mir-143, hsa-mir-144, hsa-mir-145, hsa-mir-1469, hsa-mir-146a, hsa-mir-146b, hsa-mir-1471, hsa-mir-147a, hsa-mir-147b, hsa-mir-148a, hsa-mir-148b,
hsa-mir-149, hsa-mir-150, hsa-mir-151a, hsa-mir-151b, hsa-mir-152, hsa-mir-154, hsa-mir-155, hsa-mir-15a, hsa-mir-15b, hsa-mir-17, hsa-mir-181c, hsa-mir-181d, hsa-mir-182, hsa-mir-1827, hsa-mir-183, hsa-mir-185, hsa-mir-186, hsa-mir-187, hsa-mir-188, hsa-mir-18a, hsa-mir-18b, hsa-mir-1909, hsa-mir-190a, hsa-mir-190b, hsa-mir-191,
hsa-mir-1915, hsa-mir-192, hsa-mir-193a, hsa-mir-193b, hsa-mir-195, hsa-mir-196b, hsa-mir-197, hsa-mir-198, hsa-mir-199b, hsa-mir-19a, hsa-mir-200a, hsa-mir-200b, hsa-mir-200c, hsa-mir-202, hsa-mir-204, hsa-mir-205, hsa-mir-208a, hsa-mir-208b, hsa-mir-20a, hsa-mir-20b, hsa-mir-21, hsa-mir-210, hsa-mir-211, hsa-mir-2110, hsa-mir-212,
hsa-mir-214, hsa-mir-215, hsa-mir-216a, hsa-mir-216b, hsa-mir-217, hsa-mir-22, hsa-mir-221, hsa-mir-222, hsa-mir-223, hsa-mir-224, hsa-mir-2355, hsa-mir-23a, hsa-mir-23b, hsa-mir-25, hsa-mir-26b, hsa-mir-27a, hsa-mir-27b, hsa-mir-28, hsa-mir-2861, hsa-mir-296, hsa-mir-297, hsa-mir-298, hsa-mir-299, hsa-mir-29a, hsa-mir-29c,
hsa-mir-300, hsa-mir-301a, hsa-mir-301b, hsa-mir-302a, hsa-mir-302b, hsa-mir-302c, hsa-mir-302d, hsa-mir-302e, hsa-mir-302f, hsa-mir-30a, hsa-mir-30b, hsa-mir-30c-2, hsa-mir-30d, hsa-mir-30e, hsa-mir-31, hsa-mir-3148, hsa-mir-3151, hsa-mir-3163, hsa-mir-3186, hsa-mir-3196, hsa-mir-32, hsa-mir-320a, hsa-mir-320e, hsa-mir-323a, hsa-mir-323b,
hsa-mir-324, hsa-mir-325, hsa-mir-326, hsa-mir-328, hsa-mir-330, hsa-mir-331, hsa-mir-335, hsa-mir-337, hsa-mir-338, hsa-mir-339, hsa-mir-33a, hsa-mir-33b, hsa-mir-340, hsa-mir-342, hsa-mir-345, hsa-mir-346, hsa-mir-34a, hsa-mir-34b, hsa-mir-34c, hsa-mir-361, hsa-mir-362, hsa-mir-363, hsa-mir-365a, hsa-mir-365b, hsa-mir-367,
hsa-mir-369, hsa-mir-370, hsa-mir-371a, hsa-mir-372, hsa-mir-373, hsa-mir-374a, hsa-mir-374b, hsa-mir-375, hsa-mir-376b, hsa-mir-376c, hsa-mir-377, hsa-mir-378a, hsa-mir-378b, hsa-mir-378c, hsa-mir-378e, hsa-mir-378f, hsa-mir-378g, hsa-mir-378h, hsa-mir-378i, hsa-mir-379, hsa-mir-381, hsa-mir-382, hsa-mir-383, hsa-mir-384, hsa-mir-3940,
hsa-mir-409, hsa-mir-410, hsa-mir-411, hsa-mir-421, hsa-mir-422a, hsa-mir-423, hsa-mir-424, hsa-mir-425, hsa-mir-4257, hsa-mir-429, hsa-mir-4306, hsa-mir-431, hsa-mir-432, hsa-mir-433, hsa-mir-448, hsa-mir-449a, hsa-mir-449b, hsa-mir-449c, hsa-mir-450b, hsa-mir-451a, hsa-mir-451b, hsa-mir-452, hsa-mir-454, hsa-mir-455, hsa-mir-483,
hsa-mir-484, hsa-mir-485, hsa-mir-487a, hsa-mir-487b, hsa-mir-488, hsa-mir-489, hsa-mir-490, hsa-mir-491, hsa-mir-492, hsa-mir-493, hsa-mir-494, hsa-mir-495, hsa-mir-497, hsa-mir-498, hsa-mir-499a, hsa-mir-499b, hsa-mir-500a, hsa-mir-500b, hsa-mir-501, hsa-mir-502, hsa-mir-503, hsa-mir-504, hsa-mir-505, hsa-mir-506, hsa-mir-507,
hsa-mir-508, hsa-mir-510, hsa-mir-511, hsa-mir-513b, hsa-mir-513c, hsa-mir-517a, hsa-mir-517c, hsa-mir-518b, hsa-mir-518c, hsa-mir-518e, hsa-mir-518f, hsa-mir-519b, hsa-mir-519c, hsa-mir-519d, hsa-mir-519e, hsa-mir-520a, hsa-mir-520b, hsa-mir-520c, hsa-mir-520d, hsa-mir-520e, hsa-mir-520f, hsa-mir-520g, hsa-mir-520h, hsa-mir-522, hsa-mir-523,
hsa-mir-524, hsa-mir-525, hsa-mir-526b, hsa-mir-527, hsa-mir-532, hsa-mir-539, hsa-mir-542, hsa-mir-544a, hsa-mir-544b, hsa-mir-545, hsa-mir-548b, hsa-mir-548c, hsa-mir-551a, hsa-mir-552, hsa-mir-557, hsa-mir-561, hsa-mir-564, hsa-mir-567, hsa-mir-569, hsa-mir-570, hsa-mir-571, hsa-mir-572, hsa-mir-574, hsa-mir-575, hsa-mir-577,
hsa-mir-582, hsa-mir-583, hsa-mir-584, hsa-mir-589, hsa-mir-590, hsa-mir-591, hsa-mir-592, hsa-mir-593, hsa-mir-595, hsa-mir-596, hsa-mir-598, hsa-mir-599, hsa-mir-600, hsa-mir-601, hsa-mir-602, hsa-mir-603, hsa-mir-605, hsa-mir-608, hsa-mir-610, hsa-mir-611, hsa-mir-612, hsa-mir-614, hsa-mir-615, hsa-mir-616, hsa-mir-617,
hsa-mir-619, hsa-mir-621, hsa-mir-622, hsa-mir-624, hsa-mir-625, hsa-mir-627, hsa-mir-628, hsa-mir-629, hsa-mir-630, hsa-mir-632, hsa-mir-633, hsa-mir-635, hsa-mir-636, hsa-mir-637, hsa-mir-638, hsa-mir-640, hsa-mir-641, hsa-mir-642a, hsa-mir-642b, hsa-mir-646, hsa-mir-647, hsa-mir-648, hsa-mir-650, hsa-mir-652, hsa-mir-654,
hsa-mir-655, hsa-mir-657, hsa-mir-658, hsa-mir-659, hsa-mir-660, hsa-mir-661, hsa-mir-662, hsa-mir-663a, hsa-mir-663b, hsa-mir-668, hsa-mir-671, hsa-mir-675, hsa-mir-708, hsa-mir-711, hsa-mir-718, hsa-mir-744, hsa-mir-758, hsa-mir-760, hsa-mir-765, hsa-mir-766, hsa-mir-767, hsa-mir-769, hsa-mir-873, hsa-mir-874, hsa-mir-885,
hsa-mir-922, hsa-mir-92b, hsa-mir-93, hsa-mir-933, hsa-mir-935, hsa-mir-938, hsa-mir-942, hsa-mir-944, hsa-mir-95, hsa-mir-96, hsa-mir-98, hsa-mir-99a, hsa-mir-99b
